Gene set: MMACHC
Species: Homo sapiens
Database: Harmonizome dataset Pathway Commons Protein-Protein Interactions
Description: methylmalonic aciduria (cobalamin deficiency) cblC type, with homocystinuria. The exact function of the protein encoded by this gene is not known, however, its C-terminal region shows similarity to TonB, a bacterial protein involved in energy transduction for cobalamin (vitamin B12) uptake. Hence, it is postulated that this protein may have a role in the binding and intracellular trafficking of cobalamin. Mutations in this gene are associated with methylmalonic aciduria and homocystinuria type cblC. [provided by RefSeq, Oct 2009] (NCBI Entrez Gene Database, 25974)
Link: http://www.ncbi.nlm.nih.gov/gene/25974
Set type: interacting protein
Association: protein-protein associations from low-throughput or high-throughput protein-protein interaction data
Measurement: association by data aggregation

Genes (2):
MMADHC, UBC
